Organism: Homo sapiens
Source: Enrichr library Jensen TISSUES (part 2 of 5)
Set type: genes or proteins expressed in a tissue or cell type
Resource: http://tissues.jensenlab.org/

Genes, continued:
CUEDC2, CUL1, CUL2, CUL3, CUL4A, CUL4B, CUL5, CUL7, CUL9, CUTC, CUX1, CWC22, CWC25, CWC27, CWF19L1, CWF19L2, CX3CL1, CX3CR1, CXADR, CXCL1, CXCL10, CXCL12, CXCL14, CXCL16, CXCL2,
CXCL8, CXCL9, CXCR4, CXorf38, CXXC1, CXXC5, CYB561, CYB561A3, CYB561D1, CYB561D2, CYB5A, CYB5B, CYB5D1, CYB5D2, CYB5R1, CYB5R2, CYB5R3, CYB5R4, CYB5R5, CYBA, CYBB, CYBC1, CYBRD1, CYC1, CYCS,
CYFIP1, CYFIP2, CYGB, CYLD, CYP11A1, CYP1B1, CYP20A1, CYP24A1, CYP26B1, CYP27A1, CYP2E1, CYP2R1, CYP2U1, CYP39A1, CYP3A5, CYP46A1, CYP4F12, CYP4V2, CYP4X1, CYP51A1, CYP7B1, CYREN, CYRIA, CYRIB, CYS1,
CYSLTR1, CYSTM1, CYTH1, CYTH2, CYTH3, CYTH4, CYTIP, CYTL1, CYYR1, CZIB, D2HGDH, D6RB28, D6REZ9, D6RHG8, DAAM1, DAAM2, DAB2, DAB2IP, DACH1, DACT1, DACT2, DACT3, DAD1, DAG1, DAGLA,
DAGLB, DALRD3, DAP, DAP3, DAPK1, DAPK2, DAPK3, DAPP1, DARS1, DARS2, DAXX, DAZAP1, DAZAP2, DBF4, DBF4B, DBI, DBN1, DBNDD2, DBNL, DBP, DBR1, DBT, DCAF1, DCAF10, DCAF11,
DCAF12, DCAF13, DCAF15, DCAF16, DCAF17, DCAF4, DCAF5, DCAF6, DCAF7, DCAF8, DCAKD, DCBLD1, DCBLD2, DCDC2, DCHS1, DCHS2, DCK, DCLK1, DCLK2, DCLRE1A, DCLRE1B, DCLRE1C, DCN, DCP1B, DCP2,
DCPH1, DCPS, DCTD, DCTN1, DCTN2, DCTN3, DCTN4, DCTN5, DCTN6, DCTPP1, DCUN1D1, DCUN1D2, DCUN1D3, DCUN1D4, DCUN1D5, DCX, DCXR, DDA1, DDAH1, DDAH2, DDB1, DDB2, DDHD1, DDHD2, DDI2,
DDIAS, DDIT3, DDIT4, DDIT4L, DDO, DDOST, DDR1, DDR2, DDRGK1, DDT, DDTL, DDX1, DDX10, DDX11, DDX17, DDX18, DDX19A, DDX19B, DDX20, DDX21, DDX23, DDX24, DDX27, DDX28, DDX31,
DDX39A, DDX3X, DDX41, DDX42, DDX46, DDX47, DDX49, DDX5, DDX50, DDX51, DDX52, DDX54, DDX55, DDX56, DDX59, DDX6, DDX60, DDX60L, DEAF1, DECR1, DECR2, DEDD, DEDD2, DEF6, DEF8,
DEFA5, DEFA6, DEFB1, DEFB124, DEGS1, DEGS2, DEK, DELE1, DEMA1, DENND10, DENND1A, DENND1B, DENND1C, DENND2A, DENND2B, DENND2C, DENND2D, DENND3, DENND4A, DENND4B, DENND4C, DENND5A, DENND5B, DENND6A, DENND6B,
DENR, DEPDC5, DEPP1, DEPTOR, DERA, DERL1, DERL2, DERL3, DES, DESI1, DESI2, DET1, DEXI, DFFA, DFFB, DGAT1, DGCR2, DGCR6, DGCR6L, DGCR8, DGKA, DGKB, DGKD, DGKE, DGKH,
DGKQ, DGKZ, DGLUCY, DGUOK, DHAS1, DHCR24, DHCR7, DHDDS, DHFR, DHFR2, DHODH, DHPS, DHRS1, DHRS11, DHRS12, DHRS13, DHRS3, DHRS4, DHRS4L2, DHRS7, DHRS7B, DHRSX, DHTKD1, DHX15, DHX16,
DHX29, DHX30, DHX32, DHX33, DHX34, DHX35, DHX36, DHX37, DHX38, DHX40, DHX57, DHX58, DHX8, DHX9, DIABLO, DIAPH1, DIAPH2, DICER1, DIDO1, DIMT1, DIO2, DIO3, DIP2A, DIP2B, DIP2C,
DIP2C-AS1, DIPK1A, DIPK1B, DIPK2A, DIPK2B, DIRAS1, DIRAS3, DIS3, DIS3L, DIS3L2, DISC1, DISP1, DIXDC1, DKC1, DKK1, DKK2, DKK3, DLAT, DLC1, DLD, DLEU1, DLG1, DLG2, DLG3, DLG4,
DLG5, DLGAP4, DLGAP5, DLL1, DLL4, DLST, DLX5, DLX6, DMAC1, DMAC2, DMAC2L, DMAP1, DMD, DMGDH, DMKN, DMPK, DMTF1, DMTN, DMWD, DMXL1, DMXL2, DNAAF1, DNAAF10, DNAAF11, DNAAF2,
DNAAF3, DNAAF5, DNAAF9, DNAH1, DNAH14, DNAH9, DNAI4, DNAI7, DNAJA1, DNAJA2, DNAJA3, DNAJA4, DNAJB1, DNAJB11, DNAJB12, DNAJB14, DNAJB2, DNAJB4, DNAJB5, DNAJB6, DNAJB9, DNAJC1, DNAJC10, DNAJC11, DNAJC12,
DNAJC13, DNAJC14, DNAJC15, DNAJC16, DNAJC17, DNAJC18, DNAJC19, DNAJC2, DNAJC21, DNAJC22, DNAJC24, DNAJC25-GNG10, DNAJC27, DNAJC3, DNAJC30, DNAJC4, DNAJC5, DNAJC7, DNAJC8, DNAJC9, DNAL1, DNAL4, DNALI1, DNASE1, DNASE1L1,
DNASE1L3, DNASE2, DNER, DNHD1, DNLZ, DNM1, DNM1L, DNM2, DNM3, DNMBP, DNMT1, DNMT3A, DNPEP, DNPH1, DNTTIP1, DNTTIP2, DOCK1, DOCK10, DOCK11, DOCK2, DOCK4, DOCK5, DOCK6, DOCK7, DOCK8,
DOCK9, DOHH, DOK1, DOK2, DOK3, DOK4, DOK5, DOK6, DOK7, DOLK, DOLPP1, DOP1A, DOP1B, DORIP1, DOT1L, DPAGT1, DPCD, DPF2, DPH1, DPH2, DPH3, DPH5, DPH6, DPH7, DPM1,
DPM2, DPM3, DPP4, DPP6, DPP7, DPP8, DPP9, DPT, DPY19L1, DPY19L2, DPY19L3, DPY19L4, DPY30, DPYD, DPYSL2, DPYSL3, DPYSL4, DR1, DRAM1, DRAM2, DRAP1, DRC10, DRC11, DRC12, DRC3,
DRC4, DRC8, DRC9, DRD2, DRG1, DRG2, DROSHA, DSC2, DSCC1, DSE, DSEL, DSG2, DSN1, DSP, DST, DSTN, DSTYK, DTD1, DTD2, DTL, DTNA, DTNB, DTNBP1, DTWD1, DTWD2,
DTX1, DTX3, DTX3L, DTX4, DTYMK, DUOX1, DUOXA1, DUS1L, DUS2, DUS3L, DUS4L, DUSP1, DUSP10, DUSP11, DUSP12, DUSP14, DUSP15, DUSP16, DUSP18, DUSP19, DUSP2, DUSP22, DUSP23, DUSP28, DUSP3,
DUSP4, DUSP5, DUSP6, DUSP7, DUSP8, DUT, DVL1, DVL2, DVL3, DYM, DYNC1H1, DYNC1I1, DYNC1I2, DYNC1LI1, DYNC1LI2, DYNC2H1, DYNC2I1, DYNC2I2, DYNC2LI1, DYNLL1, DYNLL2, DYNLRB1, DYNLRB2, DYNLT1, DYNLT2B,
DYNLT3, DYRK1A, DYRK1B, DYRK2, DYRK3, DYRK4, DYSF, DZANK1, DZIP1, DZIP1L, DZIP3, E2F3, E2F4, E2F5, E2F6, E4F1, E7ES44, E9PAM4, E9PJI5, EAF1, EAF2, EAPP, EARS2, EBAG9, EBF1,
EBF4, EBNA1BP2, EBP, EBPL, ECD, ECE1, ECH1, ECHDC1, ECHDC2, ECHDC3, ECHS1, ECI1, ECI2, ECM1, ECM2, ECPAS, ECRG4, ECSIT, ECT2, ECT2L, EDA, EDA2R, EDARADD, EDC3, EDC4,
EDEM1, EDEM2, EDEM3, EDF1, EDIL3, EDN1, EDN2, EDN3, EDNRA, EDNRB, EDRF1, EEA1, EED, EEF1A1, EEF1AKMT1, EEF1AKMT2, EEF1AKMT3, EEF1B2, EEF1D, EEF1E1, EEF2, EEF2K, EEF2KMT, EEFSEC, EEIG1,
EEIG2, EEPD1, EFCAB11, EFCAB13, EFCAB14, EFCAB7, EFCC1, EFEMP1, EFEMP2, EFHB, EFHC1, EFHC2, EFHD1, EFHD2, EFL1, EFNA1, EFNA4, EFNA5, EFNB1, EFNB2, EFNB3, EFR3A, EFS, EFTUD2, EGFL6,
EGFL7, EGFL8, EGFLAM, EGFR, EGLN1, EGLN3, EGR1, EGR2, EGR3, EHBP1, EHBP1L1, EHD1, EHD2, EHD3, EHD4, EHF, EHHADH, EHMT1, EHMT2, EI24, EID2, EID2B, EIF1, EIF1AD, EIF1AX,
EIF1B, EIF2A, EIF2AK1, EIF2AK2, EIF2AK3, EIF2AK4, EIF2B1, EIF2B2, EIF2B3, EIF2B4, EIF2B5, EIF2D, EIF2S1, EIF2S2, EIF2S3, EIF2S3B, EIF3A, EIF3B, EIF3C, EIF3CL, EIF3D, EIF3E, EIF3F, EIF3G, EIF3H,
EIF3I, EIF3J, EIF3K, EIF3L, EIF3M, EIF4A1, EIF4A2, EIF4A3, EIF4B, EIF4E, EIF4E2, EIF4E3, EIF4EBP1, EIF4EBP2, EIF4EBP3, EIF4ENIF1, EIF4G1, EIF4G2, EIF4G3, EIF4H, EIF5, EIF5A, EIF5A2, EIF5B, EIF6,
EIPR1, ELAC1, ELAC2, ELAPOR1, ELAPOR2, ELAVL1, ELF1, ELF2, ELF3, ELF4, ELFN2, ELK1, ELK3, ELK4, ELL, ELL2, ELL3, ELMO1, ELMO2, ELMO3, ELMOD2, ELMOD3, ELN, ELOA, ELOB,
ELOC, ELOF1, ELOVL1, ELOVL4, ELOVL5, ELOVL6, ELOVL7, ELP1, ELP2, ELP3, ELP4, ELP5, ELP6, EMB, EMC1, EMC10, EMC2, EMC3, EMC4, EMC6, EMC7, EMC8, EMC9, EMCN, EMD,
EME2, EMID1, EMILIN1, EMILIN2, EMILIN3, EML1, EML2, EML3, EML4, EML5, EMP1, EMP2, EMP3, EMSY, EMX2, ENAH, ENC1, ENDOD1, ENDOG, ENDOV, ENG, ENGASE, ENKD1, ENO1, ENO2,
ENO3, ENOPH1, ENOSF1, ENOX1, ENOX2, ENPEP, ENPP1, ENPP2, ENPP3, ENPP4, ENPP5, ENSA, ENTPD1, ENTPD2, ENTPD3, ENTPD4, ENTPD5, ENTPD6, ENTPD7, ENTR1, ENTREP1, ENTREP3, ENY2, EOGT, EOLA1,
EP300, EP400, EP400P1, EPAS1, EPB41, EPB41L1, EPB41L2, EPB41L3, EPB41L4A, EPB41L5, EPC1, EPC2, EPCAM, EPCIP-AS1, EPDR1, EPG5, EPGN, EPHA1, EPHA2, EPHA3, EPHA4, EPHB1, EPHB2, EPHB3, EPHB4,
EPHB6, EPHX1, EPHX2, EPM2A, EPM2AIP1, EPN1, EPN2, EPOR, EPRS1, EPS15, EPS15L1, EPS8, EPS8L1, EPS8L2, EPSTI1, EPYC, ERAL1, ERAP1, ERAP2, ERBB2, ERBB3, ERBIN, ERC1, ERCC1, ERCC2,
ERCC3, ERCC4, ERCC5, ERCC6L2, ERCC8, ERF, ERG, ERG28, ERGIC1, ERGIC2, ERGIC3, ERH, ERI1, ERI2, ERI3, ERICH1, ERICH2, ERLEC1, ERLIN1, ERLIN2, ERMAP, ERMARD, ERMP1, ERN1, ERO1A,
ERO1B, ERP29, ERP44, ERRFI1, ERV3-1, ESAM, ESCO1, ESCO2, ESD, ESF1, ESM1, ESPN, ESR1, ESRP1, ESRP2, ESRRA, ESS2, ESYT1, ESYT2, ESYT3, ETAA1, ETF1, ETFA, ETFB, ETFBKMT,
ETFDH, ETFRF1, ETHE1, ETNK1, ETNK2, ETS1, ETS2, ETV1, ETV3, ETV4, ETV5, ETV6, EVA1A, EVA1B, EVA1C, EVC, EVC2, EVI2A, EVI2B, EVI5, EVI5L, EVL, EWSR1, EXD2, EXD3,
EXO5, EXOC1, EXOC2, EXOC3, EXOC3-AS1, EXOC3L1, EXOC3L2, EXOC4, EXOC5, EXOC6, EXOC6B, EXOC7, EXOC8, EXOG, EXOSC1, EXOSC10, EXOSC2, EXOSC3, EXOSC4, EXOSC5, EXOSC6, EXOSC7, EXOSC8, EXOSC9, EXT1,
EXT2, EXTL1, EXTL2, EXTL3, EYA2, EYA3, EZH1, EZH2, EZR, F10, F11R, F13A1, F2R, F2RL1, F2RL2, F3, F5H898, F8, F8A2, F8WDT6, FAABTP, FAAH, FAAH2, FAAP100, FAAP20,
FAAP24, FABP1, FABP3, FABP4, FABP5, FABP6, FADD, FADS1, FADS2, FADS3, FAF1, FAF2, FAH, FAHD1, FAHD2A, FAHD2B, FAIM, FAIM2, FAM107A, FAM107B, FAM110B, FAM110C, FAM110D, FAM111A, FAM114A1,
FAM114A2, FAM117A, FAM117B, FAM120A, FAM120A2P, FAM120AOS, FAM120B, FAM120C, FAM124B, FAM131A, FAM131B, FAM133B, FAM135A, FAM13A, FAM13B, FAM13C, FAM149A, FAM149B1, FAM153A, FAM156A, FAM161A, FAM161B, FAM162A, FAM162B, FAM167B,
FAM168A, FAM168B, FAM169A, FAM171A1, FAM171A2, FAM171B, FAM174A, FAM174B, FAM174C, FAM177A1, FAM180A, FAM182B, FAM184A, FAM184B, FAM185A, FAM193A, FAM193B, FAM199X, FAM204A, FAM20A, FAM20B, FAM20C, FAM216A, FAM216B, FAM217B,
FAM219A, FAM219B, FAM21D, FAM220A, FAM221A, FAM222B, FAM227B, FAM228B, FAM229B, FAM234A, FAM234B, FAM241A, FAM241B, FAM24B, FAM27C, FAM32A, FAM3A, FAM3C, FAM43A, FAM50A, FAM50B, FAM53B, FAM53C, FAM76A, FAM76B,
FAM78B, FAM81A, FAM86B1, FAM86B2, FAM86C1P, FAM89A, FAM89B, FAM8A1, FAM91A1, FAN1, FANCA, FANCC, FANCD2, FANCE, FANCF, FANCG, FANCI, FANCL, FANCM, FANK1, FAP, FAR1, FAR2, FARP1, FARP2,
FARS2, FARSA, FARSB, FAS, FASN, FASTK, FASTKD1, FASTKD2, FASTKD3, FASTKD4, FASTKD5, FAT1, FAT4, FAU, FAXC, FAXDC2, FBF1, FBH1, FBLIM1, FBLN1, FBLN2, FBLN5, FBLN7, FBN1, FBN2,
FBP1, FBRS, FBRSL1, FBXL12, FBXL14, FBXL15, FBXL17, FBXL18, FBXL19, FBXL2, FBXL20, FBXL22, FBXL3, FBXL4, FBXL5, FBXL6, FBXL7, FBXL8, FBXL9P, FBXO10, FBXO11, FBXO15, FBXO21, FBXO22, FBXO25,
FBXO27, FBXO28, FBXO3, FBXO30, FBXO31, FBXO32, FBXO33, FBXO34, FBXO36, FBXO38, FBXO4, FBXO42, FBXO44, FBXO45, FBXO46, FBXO5, FBXO6, FBXO7, FBXO8, FBXO9, FBXW11, FBXW2, FBXW4, FBXW5, FBXW7,
FBXW8, FBXW9, FCER1A, FCER1G, FCF1, FCGR1A, FCGR1BP, FCGR2A, FCGR2B, FCGR3A, FCGRT, FCHO1, FCHO2, FCHSD1, FCHSD2, FCMR, FCN1, FCSK, FDFT1, FDPS, FDX1, FDXR, FECH, FEM1A, FEM1B,
FEM1C, FEN1, FER, FERMT1, FERMT2, FERMT3, FERRY3, FES, FEZ1, FEZ2, FGD1, FGD2, FGD3, FGD4, FGD5, FGD6, FGF1, FGF10, FGF11, FGF12, FGF13, FGF2, FGF7, FGFR1, FGFR1OP2,
FGFR2, FGFR3, FGFR4, FGFRL1, FGGY, FGL2, FGR, FH, FHAD1, FHIP1B, FHIP2A, FHIP2B, FHIT, FHL1, FHL2, FHL3, FHL5, FHOD1, FHOD3, FIBIN, FIBP, FICD, FIG4, FIGNL1, FILIP1,
FILIP1L, FIP1L1, FIRRM, FIS1, FITM2, FIZ1, FJX1, FKBP10, FKBP11, FKBP14, FKBP15, FKBP1A, FKBP1B, FKBP1C, FKBP2, FKBP3, FKBP4, FKBP5, FKBP6, FKBP7, FKBP8, FKBP9, FKRP, FKTN, FLAD1,
FLCN, FLI1, FLII, FLJ00104, FLJ20373, FLNA, FLNB, FLNC, FLOT1, FLOT2, FLRT1, FLRT2, FLRT3, FLT1, FLT3LG, FLT4, FLVCR1, FLYWCH1, FLYWCH2, FMC1, FMN2, FMNL1, FMNL2, FMNL3, FMO1,
FMO2, FMO4, FMO5, FMOD, FMR1, FN1, FN3K, FN3KRP, FNBP1, FNBP1L, FNBP4, FNDC1, FNDC3A, FNDC3B, FNDC4, FNDC5, FNIP1, FNIP2, FNTA, FOCAD, FOLH1, FOLR2, FOS, FOSB, FOSL1,
FOSL2, FOXA2, FOXB1, FOXC1, FOXF1, FOXH1, FOXJ1, FOXJ2, FOXJ3, FOXK2, FOXL2, FOXL2NB, FOXM1, FOXN2, FOXN3, FOXO1, FOXO3, FOXO4, FOXO6, FOXP1, FOXP2, FOXP4, FOXRED1, FOXRED2, FOXS1,
FP15737, FPGS, FPR3, FRA10AC1, FRAS1, FRAT2, FREM1, FRG1, FRG1BP, FRMD3, FRMD4A, FRMD4B, FRMD6, FRMD8, FRRS1, FRS2, FRS3, FRY, FRYL, FRZB, FSAF1, FSCN1, FSCN3, FSD1L, FST,
FSTL1, FSTL3, FTH1, FTL, FTO, FTSJ1, FTSJ3, FUBP1, FUBP3, FUCA1, FUCA2, FUNDC1, FUNDC2, FUOM, FURIN, FUS, FUT2, FUT4, FUT6, FUT8, FUZ, FXN, FXR1, FXR2, FXYD2,
FXYD3, FXYD5, FXYD6, FYB1, FYB2, FYCO1, FYN, FYRD1, FYTTD1, FZD1, FZD10, FZD2, FZD3, FZD4, FZD5, FZD6, FZD7, FZR1, G0S2, G2E3, G3BP1, G3BP2, G5E958, G6PC3, G6PD,
GAA, GAB1, GAB2, GAB3, GABARAP, GABARAPL2, GABARAPL3, GABPA, GABPB1, GABPB2, GABRB3, GABRE, GABRP, GABRQ, GAD1, GADD45A, GADD45B, GADD45G, GADD45GIP1, GAGE2B, GAK, GAL3ST3, GAL3ST4, GALC, GALE,
GALK1, GALK2, GALM, GALNS, GALNT1, GALNT10, GALNT11, GALNT12, GALNT13, GALNT15, GALNT16, GALNT17, GALNT18, GALNT2, GALNT3, GALNT6, GALNT7, GALT, GAMT, GANAB, GANC, GAPDH, GAPT, GAPVD1, GAR1,
GAREM1, GAREM2, GARNL3, GARRE1, GARS1, GART, GAS1, GAS2L1, GAS2L3, GAS6, GAS7, GASK1A, GASK1B, GATA2, GATA5, GATA6, GATAD1, GATAD2A, GATAD2B, GATB, GATC, GATD1, GATM, GBA1, GBA2,
GBE1, GBF1, GBGT1, GBP1, GBP2, GBP3, GBP4, GBP5, GCA, GCAT, GCC1, GCC2, GCDH, GCFC2, GCH1, GCHFR, GCLC, GCLM, GCN1, GCNT1, GCNT2, GCNT3, GCSH, GDA, GDAP1,
GDAP2, GDE1, GDF10, GDF11, GDF15, GDF7, GDI1, GDI2, GDNF, GDPD1, GDPD3, GDPD5, GDPGP1, GEM, GEMIN2, GEMIN4, GEMIN5, GEMIN6, GEMIN7, GEMIN8, GEN1, GET1, GET3, GET4, GFER,
GFM1, GFM2, GFOD1, GFOD2, GFPT1, GFPT2, GFRA1, GFRA2, GFUS, GGA1, GGA2, GGA3, GGACT, GGCT, GGCX, GGH, GGNBP2, GGPS1, GGT1, GGT5, GGT7, GHDC, GHITM, GHR, GHRL,
GID4, GID8, GIGYF1, GIGYF2, GIMAP1, GIMAP2, GIMAP4, GIMAP5, GIMAP6, GIMAP7, GIMAP8, GIN1, GINM1, GINS1, GINS2, GINS3, GINS4, GIPC1, GIPC2, GIPC3, GIT1, GIT2, GJA1, GJA4, GJA5,
GJB1, GJB2, GJC1, GJC2, GK, GK5, GKAP1, GLA, GLB1, GLB1L, GLB1L2, GLCCI1, GLCE, GLE1, GLG1, GLI1, GLI2, GLI3, GLIPR1, GLIPR2, GLIS2, GLIS3, GLMN, GLMP, GLO1,
GLOD4, GLRB, GLRX, GLRX2, GLRX3, GLRX5, GLS, GLS2, GLT1D1, GLT8D1, GLT8D2, GLTP, GLUD1, GLUD2, GLUL, GLYCTK, GLYR1, GM2A, GMCL1, GMDS, GMEB1, GMEB2, GMFB, GMFG, GMIP,
GMNN, GMPPA, GMPPB, GMPR, GMPR2, GMPS, GNA11, GNA12, GNA13, GNA14, GNAI1, GNAI2, GNAI3, GNAL, GNAO1, GNAQ, GNAS, GNAZ, GNB1, GNB1L, GNB2, GNB3, GNB4, GNB5, GNE,
GNG10, GNG11, GNG12, GNG2, GNG4, GNG5, GNG5B, GNG7, GNGT2, GNL1, GNL2, GNL3, GNL3L, GNLY, GNMT, GNPAT, GNPDA1, GNPDA2, GNPNAT1, GNPTAB, GNPTG, GNS, GOLGA1, GOLGA2, GOLGA3,
GOLGA4, GOLGA5, GOLGA6L9, GOLGA7, GOLGA8A, GOLGA8B, GOLGA8K, GOLGA8N, GOLGA8O, GOLGA8Q, GOLGA8R, GOLGB1, GOLIM4, GOLM1, GOLM2, GOLPH3, GOLPH3L, GOLT1B, GON4L, GON7, GOPC, GORAB, GORASP1, GORASP2, GOSR1,
GOSR2, GOT1, GOT2, GPAA1, GPALPP1, GPAM, GPAT3, GPAT4, GPATCH1, GPATCH11, GPATCH2, GPATCH2L, GPATCH3, GPATCH4, GPATCH8, GPBP1, GPBP1L1, GPC1, GPC2, GPC3, GPC4, GPC6, GPCPD1, GPD1L, GPD2,
GPER1, GPHN, GPHRB, GPI, GPIHBP1, GPKOW, GPLD1, GPM6A, GPM6B, GPN2, GPN3, GPNMB, GPR107, GPR108, GPR135, GPR137, GPR137B, GPR143, GPR146, GPR153, GPR155, GPR157, GPR160, GPR161, GPR17,
GPR171, GPR173, GPR176, GPR180, GPR183, GPR22, GPR27, GPR34, GPR35, GPR65, GPR78, GPRASP1, GPRASP2, GPRASP3, GPRC5A, GPRC5B, GPRC5C, GPRIN3, GPS1, GPS2, GPSM1, GPSM2, GPT2, GPX1, GPX3,
GPX4, GPX7, GPX8, GRAMD1A, GRAMD1C, GRAMD2B, GRAMD4, GRAP, GRAPL, GRB10, GRB2, GRB7, GREB1, GREM1, GREM2, GRHL2, GRHPR, GRIA2, GRIA3, GRID1, GRIK5, GRINA, GRIP1, GRIPAP1, GRK2,
GRK3, GRK4, GRK5, GRK6, GRM7, GRN, GRPEL1, GRPEL2, GRSF1, GRTP1, GRWD1, GSAP, GSDMB, GSDMD, GSDME, GSE1, GSK3A, GSK3B, GSKIP, GSN, GSPT1, GSPT2, GSR, GSS, GSTA4,
GSTCD, GSTK1, GSTM1, GSTM2, GSTM3, GSTM4, GSTM5, GSTO1, GSTO2, GSTP1, GSTT1, GSTT2B, GSTZ1, GTF2A1, GTF2A2, GTF2B, GTF2E1, GTF2E2, GTF2F1, GTF2F2, GTF2H1, GTF2H2, GTF2H2C, GTF2H3, GTF2H4,
GTF2I, GTF2IRD1, GTF2IRD2, GTF2IRD2B, GTF3A, GTF3C1, GTF3C2, GTF3C3, GTF3C4, GTF3C5, GTF3C6, GTPBP1, GTPBP10, GTPBP2, GTPBP3, GTPBP4, GTPBP6, GTPBP8, GUCD1, GUCY1A1, GUCY1A2, GUCY1B1, GUF1, GUK1, GULP1,
GUSB, GXYLT1, GXYLT2, GYG1, GYG2, GYPC, GYS1, GZF1, GZMA, GZMB, GZMH, GZMK, H1-0, H1-10, H1-2, H2AC11, H2AC18, H2AC19, H2AC25, H2AC6, H2AC8, H2AX, H2AZ1, H2AZ2, H2BC12,
H2BC21, H2BC5, H3-3A, H3-5, H3BPU6, H3BQZ7, H6PD, H7BYB4, HAAO, HABP2, HABP4, HACD1, HACD2, HACD3, HACD4, HACE1, HACL1, HACL2, HADH, HADHA, HADHB, HAGH, HAGHL, HAND2, HAP1,
HAPLN3, HAPSTR1, HARBI1, HARS1, HARS2, HAT1, HAUS1, HAUS2, HAUS3, HAUS4, HAUS5, HAUS6, HAUS7, HAUS8, HAVCR2, HAX1, HBA1, HBB, HBEGF, HBP1, HBS1L, HCCS, HCFC1, HCFC1R1, HCFC2,
HCK, HCLS1, HCN3, HCST, HDAC1, HDAC10, HDAC11, HDAC2, HDAC3, HDAC4, HDAC5, HDAC6, HDAC7, HDAC8, HDAC9, HDC, HDDC2, HDDC3, HDGF, HDGFL2, HDGFL3, HDHD2, HDHD3, HDHD5, HDIP1,
HDLBP, HDX, HEATR1, HEATR3, HEATR5A, HEATR5B, HEATR6, HEBP1, HEBP2, HECA, HECTD1, HECTD2, HECTD3, HECTD4, HECW2, HEG1, HELLS, HELQ, HELZ, HELZ2, HEMK1, HEMK2, HENMT1, HEPH, HEPHL1,
HERC1, HERC2, HERC3, HERC4, HERC5, HERC6, HERPUD1, HERPUD2, HES1, HES4, HES6, HEXA, HEXB, HEXD, HEXIM1, HEXIM2, HEY1, HEY2, HEYL, HFE, HFM1, HGD, HGF, HGH1, HGS,
HGSNAT, HHAT, HHATL, HHEX, HHIP, HIBADH, HIBCH, HIC1, HID1, HIF1A, HIF1AN, HIF3A, HIGD1A, HIGD1B, HIGD2A, HIKESHI, HILPDA, HINFP, HINT1, HINT2, HINT3, HIP1, HIP1R, HIPK1, HIPK2,
HIPK3, HIRIP3, HIVEP1, HIVEP2, HIVEP3, HJURP, HK1, HK2, HK3, HKDC1, HLA-C, HLA-DMA, HLA-DMB, HLA-DPA1, HLA-DPB1, HLA-DQB1, HLA-DRA, HLA-DRB1, HLA-DRB5, HLA-F, HLCS, HLF, HLTF, HLX, HM13,
HMBOX1, HMCES, HMCN1, HMCN2, HMG20A, HMG20B, HMGA1, HMGB1, HMGB2, HMGB3, HMGCL, HMGCR, HMGCS1, HMGN1, HMGN2, HMGN3, HMGN4, HMGN5, HMGXB3, HMGXB4, HMOX1, HMOX2, HNF1B, HNMT, HNRNPA0,
HNRNPA2B1, HNRNPA3, HNRNPAB, HNRNPC, HNRNPD, HNRNPDL, HNRNPF, HNRNPH1, HNRNPH3, HNRNPK, HNRNPL, HNRNPLL, HNRNPM, HNRNPR, HNRNPU, HNRNPUL1, HNRNPUL2, HOATZ, HOMER1, HOMER2, HOMER3, HOMEZ, HOOK1, HOOK2, HOOK3,
HOPX, HOXA10, HOXA11, HOXA3, HOXA4, HOXA5, HOXA6, HOXA7, HOXA9, HOXB2, HOXB3, HOXB4, HOXB5, HOXB6, HOXB8, HOXC10, HOXC4, HOXC6, HOXD10, HOXD11, HOXD3, HOXD4, HOXD8, HOXD9, HP1BP3,
HPCAL1, HPD, HPF1, HPGD, HPGDS, HPN, HPRT1, HPS1, HPS3, HPS4, HPS5, HPS6, HPSE, HPSE2, HR, HRAS, HRC, HRH1, HS1BP3, HS2ST1, HS3ST1, HS3ST3A1, HS6ST1, HS6ST2, HSBP1,
HSBP1L1, HSCB, HSD11B1, HSD11B1L, HSD11B2, HSD17B1, HSD17B10, HSD17B11, HSD17B12, HSD17B13, HSD17B14, HSD17B2, HSD17B4, HSD17B6, HSD17B7, HSD3B7, HSDL1, HSDL2, HSF1, HSF2, HSF4, HSH2D, HSP90AA1, HSP90AB1, HSP90B1,
HSPA12A, HSPA12B, HSPA13, HSPA14, HSPA2, HSPA4, HSPA4L, HSPA5, HSPA8, HSPA9, HSPB1, HSPB2, HSPB3, HSPB6, HSPB7, HSPB8, HSPBAP1, HSPBP1, HSPD1, HSPE1, HSPG2, HSPH1, HTATIP2, HTATSF1, HTR1E,
HTR2B, HTRA1, HTRA2, HTRA3, HTT, HUNK, HUS1, HUWE1, HVCN1, HYAL1, HYAL2, HYAL3, HYCC1, HYCC2, HYDIN, HYI, HYKK, HYLS1, HYOU1, HYPK, I3L0H9, IAH1, IARS1, IARS2, IBA57,
IBTK, ICA1, ICA1L, ICAM1, ICAM2, ICAM3, ICE1, ICE2, ICMT, ICOSLG, ID1, ID2, ID3, ID4, IDE, IDH1, IDH2, IDH3A, IDH3B, IDH3G, IDI1, IDNK, IDO1, IDS, IDUA,
IER2, IER3, IER3IP1, IER5, IER5L, IFFO1, IFFO2, IFI16, IFI27, IFI27L1, IFI27L2, IFI30, IFI35, IFI44, IFI44L, IFI6, IFIH1, IFIT1, IFIT2, IFIT3, IFIT5, IFITM1, IFITM2, IFITM3, IFNAR1,
IFNGR1, IFNGR2, IFRD1, IFRD2, IFT122, IFT140, IFT172, IFT20, IFT22, IFT25, IFT27, IFT38, IFT43, IFT46, IFT52, IFT54, IFT56, IFT57, IFT70A, IFT70B, IFT74, IFT80, IFT81, IFT88, IFTAP,
IGBP1, IGDCC4, IGF1, IGF1R, IGF2, IGF2BP2, IGF2R, IGFBP1, IGFBP2, IGFBP3, IGFBP4, IGFBP5, IGFBP6, IGFBP7, IGFLR1, IGFN1, IGHMBP2, IGIP, IGSF1, IGSF3, IGSF6, IGSF8, IGSF9B, IHH, IK,
IKBIP, IKBKB, IKBKE, IKBKG, IKZF1, IKZF2, IKZF4, IKZF5, IL10RA, IL10RB, IL11, IL11RA, IL13RA1, IL13RA2, IL15, IL15RA, IL16, IL17C, IL17D, IL17RA, IL17RB, IL17RC, IL17RD, IL17RE, IL18,
IL18BP, IL18R1, IL1A, IL1B, IL1R1, IL1RAP, IL1RN, IL20RA, IL27RA, IL2RB, IL2RG, IL32, IL33, IL33R, IL34, IL3RA, IL4I1, IL4R, IL6, IL6R, IL6ST, IL7, IL7R, ILF2, ILF3,
ILK, ILKAP, ILRUN, IMMP1L, IMMP2L, IMMT, IMP3, IMP4, IMPA1, IMPA2, IMPACT, IMPDH1, IMPDH2, INCA1, INCENP, INE1, INF2, ING1, ING2, ING3, ING4, ING5, INHBA, INHBB, INIP,
INKA1, INKA2, INO80, INO80B, INO80C, INO80D, INO80E, INPP1, INPP4A, INPP4B, INPP5A, INPP5B, INPP5D, INPP5E, INPP5F, INPP5J, INPP5K, INPPL1, INSIG1, INSIG2, INSR, INSYN1, INTS1, INTS10, INTS11,
INTS12, INTS13, INTS14, INTS15, INTS2, INTS3, INTS4, INTS5, INTS6, INTS6L, INTS7, INTS8, INTS9, INTU, INVS, IP6K1, IP6K2, IPCEF1, IPMK, IPO11, IPO13, IPO4, IPO5, IPO7, IPO8,
IPO9, IPPK, IQCB1, IQCC, IQCE, IQCF1, IQCJ, IQCK, IQCN, IQGAP1, IQGAP2, IQSEC1, IQSEC2, IQSEC3, IRAG1, IRAG2, IRAK1, IRAK1BP1, IRAK2, IRAK3, IRAK4, IREB2, IRF1, IRF2, IRF2BP1,
IRF2BP2, IRF2BPL, IRF3, IRF4, IRF5, IRF6, IRF7, IRF8, IRF9, IRGQ, IRS1, IRS2, IRX3, ISCA1, ISCA2, ISCU, ISG15, ISG20, ISG20L2, ISLR, ISLR2, ISM1, ISOC1, ISOC2, IST1,
ISY1, ISYNA1, ITCH, ITFG1, ITFG2, ITGA1, ITGA10, ITGA11, ITGA2, ITGA2B, ITGA3, ITGA4, ITGA5, ITGA6, ITGA7, ITGA8, ITGA9, ITGAD, ITGAE, ITGAL, ITGAM, ITGAV, ITGAX, ITGB1, ITGB1BP1

Gene list: Uterus
